Gene list: West nile encephalitis
Species: Homo sapiens
Database: Enrichr library Rare Diseases GeneRIF Gene Lists
Set type: genes associated with a disease
Resource: https://www.ncbi.nlm.nih.gov/gene/about-generif

Genes (54):
ANPEP, ARF4, ARF5, C4B, CBLL1, CCR5, CD209, CLEC4G, CLEC4M, COPS5, CSNK1E, DDIT3, DDX42, DDX56, DYNLT1, GRK2, HAVCR1, HAVCR2, HLA-A, HMGB1, IDO1, IFIH1, IFIT2, IFNA1, IFNAR1,
IFNB1, IKBKE, IL17A, IL1B, IRF3, KPNA2, KPNB1, MAVS, MIF, MX1, OAS1, OAS3, OASL, PEPD, PLA2G2A, RFC1, RIGI, RNASEL, RPSA, SCN1A, SETX, SNX5, STAT1, STING1, TLR3,
TNF, TRAF3, TRD, TRG
